Organism: Homo sapiens
Source: Harmonizome dataset GO Molecular Function Annotations 2015
Set type: molecular function

Genes (31):
ACE2, ANPEP, CD55, CLEC4M, CLEC5A, CXADR, CXCR4, DAG1, DPP4, GYPA, HAVCR1, HYAL1, HYAL2, HYAL3, ICAM1, ITGA2, ITGAV, ITGB1, ITGB6, ITGB7, NECTIN1, NECTIN2, PVR, SERPINB3, SIVA1,
SLC1A5, SLC20A2, SLC52A1, SLC52A2, TNFRSF14, XPR1

Gene set: virus receptor activity
Combining with a virus component and mediating entry of the virus into the cell. (Gene Ontology, GO_0001618)
Link: http://amigo.geneontology.org/amigo/term/GO:0001618
